# chromosome, subtelomeric region

Organism: Gallus gallus
Source: Gene Ontology annotations
Aspect: cellular component
Evidence codes: IEA electronic annotation

A region of the chromosome, adjacent to the telomere (on the centromeric side) that contains repetitive DNA and sometimes genes. This region is usually heterochromatin.

Genes annotated directly (1):
- ATRX (ATRX, chromatin remodeler): located in, IEA

Identifier: GO:0099115
Synonyms: subtelomere
Parent terms: is a chromosome, telomeric region
